Gene list: GOCC_LYTIC_VACUOLE
Species: Mus musculus
Database: MSigDB 2026.2.Mm, GO cellular component
Description: lytic vacuole
Exact source: GO:0000323

Members (637):
Abca2, Abca3, Abca5, Abcb6, Abcb9, Abcd1, Abcd4, Abhd6, Ace, Acp2, Acp3, Acp4, Acp5, Ada, Adam8, Aga, Akr1b1, Akr1b10, Akr1b7, Akr1b8, Ank2, Ank3, Ankrd27, Anxa1, Anxa11,
Anxa2, Anxa6, Ap1b1, Ap1g1, Ap1m1, Ap1s1, Ap1s2, Ap1s3, Ap5m1, Ap5s1, Ap5z1, App, Arf1, Arf5, Arf6, Arl8a, Arl8b, Arrdc3, Arsa, Arsb, Arsg, Arsk, Asah1, Atg16l1, Atp10b,
Atp13a2, Atp1a1, Atp1b1, Atp6ap1, Atp6ap2, Atp6v0c, Atp6v0d1, Atp6v0d2, Atp6v1a, Atp6v1d, Atp6v1e1, Atp6v1g1, Atraid, Atxn3, AY761185, B2m, Bace1, Bbc3, BC051665, Bcl10, Bloc1s1, Bloc1s2, Borcs5, Borcs6, Borcs7,
Borcs8, Bri3, C9orf72, Calcrl, Calr, Calr4, Capn1, Capn2, Ccdc115, Ccz1, Cd164, Cd1d1, Cd300ld3, Cd34, Cd63, Cd68, Cd74, Cdip1, Chid1, Chit1, Chmp1a, Chmp1b, Chmp2a, Chmp2b, Chmp3,
Chmp4b, Chmp4c, Chmp5, Chmp6, Chmp7, Clcn3, Clcn4, Clcn5, Clcn6, Clcn7, Clec10a, Clec16a, Cln3, Cln5, Clnk, Clta, Cltc, Col6a1, Cpq, Creg1, Crhbp, Cryab, Cst7, Ctbs, Ctns,
Cts3, Cts6, Cts7, Cts8, Ctsa, Ctsb, Ctsc, Ctsd, Ctsf, Ctsg, Ctsh, Ctsj, Ctsk, Ctsl, Ctsll3, Ctsm, Ctso, Ctsq, Ctsr, Ctss, Ctsz, Cubn, Cxcr2, Cxcr4, Cyb561a3,
Dbndd2, Defa20, Defa21, Defa22, Defa35, Defa38, Defa39, Defa41, Depdc5, Deptor, Dmxl1, Dnase2a, Dnase2b, Dnm1l, Doc2a, Dpp7, Dram1, Dram2, Dtx3l, Ear14, Elane, Elapor1, Entpd4, Epdr1, Epg5,
Eva1a, Fasl, Fcmr, Ffar4, Fgfr3, Flcn, Fnbp1, Fnip1, Fnip2, Fth1, Ftl1, Fuca1, Fyco1, Gaa, Gabarap, Galc, Galns, Gba1, Gfap, Gga3, Ggh, Gimap3, Gimap5, Gla, Glb1,
Glmp, Gm2a, Gnptab, Gnptg, Gns, Gpc3, Gpr137, Gpr137b, Gpr137c, Gpr143, Gpr155, Grin2b, Grn, Gusb, Gzma, Gzmb, Gzmc, Gzmd, Gzme, Gzmf, Gzmg, Gzmn, H2-Aa, H2-Ab1, H2-D1,
H2-DMa, H2-DMb1, H2-DMb2, H2-Ea, H2-Eb1, H2-Eb2, H2-K1, H2-M10.1, H2-M10.2, H2-M10.4, H2-M2, H2-M3, H2-Oa, H2-Ob, H2-Q1, H2-Q10, H2-Q2, H2-Q4, H2-Q6, H2-Q7, H2-T23, Hap1, Has2, Hck, Hexa,
Hexb, Hgs, Hgsnat, Hps4, Hps6, Hpse, Hsp90ab1, Hspa8, Hyal1, Hyal2, Hyal3, Hyal4, Ids, Idua, Ifi30, Ifitm1, Ifitm2, Ifitm3, Ifitm6, Ifitm7, Ifnar1, Il1b, Il4i1, Insr, Irgm1,
Irgq, Itfg2, Itm2c, Kcmf1, Kcnk6, Kcnq1, Kics2, Kif2a, Kif5b, Klc2, Klhl22, Kptn, Kxd1, Lamp1, Lamp2, Lamp3, Lamp5, Lamtor1, Lamtor2, Lamtor3, Lamtor4, Lamtor5, Laptm4a, Laptm4b, Laptm5,
Lars1, Ldlr, Lgmn, Lipa, Litaf, Litafd, Lmbrd1, Lrba, Lrrc8a, Lrrc8e, Lrrk2, Lyst, M6pr, Man2b1, Man2b2, Manba, Map1lc3a, Map1lc3b, Mapkap1, Marchf1, Marchf2, Marchf3, Marchf8, Marchf9, Mcoln1,
Mcoln2, Mcoln3, Mcrs1, Meak7, Mfsd1, Mfsd12, Mfsd2a, Mfsd8, Mgl2, Minar2, Mios, Mitf, Mlc1, Mlst8, Mmd, Mpeg1, Mpo, Mreg, Mroh1, Mt1, Mtor, Myo5a, Myo7a, Naaa, Naga,
Naglu, Napsa, Nbr1, Ncoa4, Ncstn, Neu1, Neu2, Neu3, Neu4, Nkg7, Nos1, Npc1, Npc2, Nppa, Nprl2, Nprl3, Nsg1, Nsg2, Oca2, Ocln, Ocrl, Osbpl10, Osbpl11, Osbpl9, Ostm1,
P2rx4, Pcsk9, Pcyox1, Pde1c, Pdgfrb, Pfpl, Pgap6, Pik3c3, Pip4k2a, Pip4p1, Pip4p2, Pla2g10, Pla2g15, Pla2g4e, Pla2g5, Plaat1, Plaat3, Plbd1, Plbd2, Pld1, Pld3, Pld4, Plekhf1, Plekhm1, Plekhm2,
Pofut3, Ppt1, Ppt2, Prcp, Prdx6, Prdx6b, Prf1, Prkcd, Prmt1, Prss16, Prss57, Prtn3, Psap, Psapl1, Psen1, Psen2, Rab10, Rab12, Rab14, Rab27a, Rab30, Rab38, Rab39, Rab39b, Rab3a,
Rab44, Rab7, Rab7b, Rab8a, Rab9, Rab9b, Ramp3, Rap2a, Rasef, Rb1cc1, Rheb, Rictor, Rilp, Rmc1, Rnase6, Rnaset2a, Rnaset2b, Rnf13, Rnf152, Rnf167, Rnf183, Rnf19b, Rogdi, Rps6kc1, Rptor,
Rraga, Rragb, Rragc, Rragd, Rubcn, Rufy3, Rufy4, Sar1a, Sar1b, Scarb1, Scarb2, Sec13, Seh1l, Serpinb1a, Serpinb1b, Serpinb1c, Sesn2, Sftpb, Sgsh, Shkbp1, Siae, Sidt1, Sidt2, Siglecf, Slc11a1,
Slc11a2, Slc12a9, Slc15a3, Slc15a4, Slc17a5, Slc17a9, Slc26a11, Slc29a3, Slc2a6, Slc30a10, Slc30a2, Slc30a3, Slc30a4, Slc31a2, Slc35d3, Slc35f6, Slc36a1, Slc36a4, Slc37a3, Slc38a7, Slc38a9, Slc39a14, Slc39a8, Slc3a2, Slc45a1,
Slc46a3, Slc48a1, Slc49a4, Slc66a1, Slc7a11, Slc7a14, Slc7a5, Slc9b2, Slco2a1, Smpd1, Smurf1, Smurf2, Snap23, Snapin, Snrnp70, Snx1, Snx14, Snx16, Snx2, Snx6, Sod1, Sorl1, Sort1, Spaar, Spaca7,
Spag9, Spata31, Spg11, Sphk2, Spns1, Sppl2a, Sppl2b, Sppl2c, Sqstm1, Src, Srgn, Sting1, Stx17, Stx3, Stx7, Stx8, Stxbp2, Sult1c2, Svip, Syt11, Syt7, Szt2, Tab2, Tasl, Tbc1d7,
Tcirg1, Tecpr1, Tfe3, Tfeb, Tfrc, Tial1, Tlr7, Tlr9, Tm4sf19, Tm4sf5, Tm6sf1, Tm9sf1, Tmbim1, Tmem106a, Tmem106b, Tmem150c, Tmem163, Tmem165, Tmem175, Tmem192, Tmem199, Tmem203, Tmem25, Tmem44, Tmem45b,
Tmem59, Tmem63a, Tmem63b, Tmem63c, Tmem74, Tmem79, Tmem9, Tmem97, Tmem9b, Tnfaip3, Tnfaip8l2, Tpcn1, Tpcn2, Tpp1, Tpsab1, Traf3ip3, Treml4, Trim17, Trim23, Trim29, Trip10, Trpm2, Trpv3, Tsc1, Tsc2,
Tspan1, Uba1, Ube2a, Ubxn6, Unc13d, Unc93b1, Uvrag, Vamp8, Vma21, Vopp1, Vps11, Vps13a, Vps13b, Vps13c, Vps16, Vps18, Vps26a, Vps33a, Vps33b, Vps35, Vps36, Vps39, Vps41, Vps4a, Vti1b,
Wdr24, Wdr45b, Wdr48, Wdr59, Wdr81, Wdr83, Wwox, Zc3hav1, Zfyve26, Znrf1, Znrf2, Zp3r
